Organism: Bos taurus
Source: Gene Ontology annotations
Aspect: cellular component
Evidence codes: IEA electronic annotation

Genes annotated directly: part of, IEA (5):
XRCC5, LIG4, XRCC6, DCLRE1C, PAXX

Further genes annotated to more specific terms (2):
- XRCC4 (X-ray repair cross complementing 4)
- NHEJ1

GO term: nonhomologous end joining complex
A protein complex that plays a role in DNA double-strand break repair via nonhomologous end joining. Such complexes typically contain a specialized DNA ligase (e.g. Lig4 in eukaryotes) and one or more proteins that bind to DNA ends.
Identifier: GO:0070419
Synonyms: NHEJ complex; non-homologous end joining complex
Parent terms: is a intracellular protein-containing complex; is a DNA repair complex
Child terms with annotated genes: DNA-dependent protein kinase-DNA ligase 4 complex (4); DNA ligase IV complex (2)
